Organism: Homo sapiens
Source: Alliance of Genome Resources disease annotations
Evidence codes: IEP expression pattern

Associated genes (3):
- MMP1 (matrix metallopeptidase 1): marker, IEP PMID:16164636
- MMP2 (matrix metallopeptidase 2): marker, IEP PMID:16164636
- MMP3 (matrix metallopeptidase 3): marker, IEP PMID:16164636

Disease: immunoglobulin light chain amyloidosis
An amyloidosis that is characterized by misfolded and aggregated amyloidogenic immunoglobulin light chains produced by marrow clonal plasma cells.
Identifier: DOID:0080933
Synonyms: AL amyloidosis; light chain amyloidosis; Primary AL amyloidosis; primary amyloid; Primary Amyloidosis; Primary systemic AL amyloidosis
Parent terms: is a heart disease; is a liver disease; is a kidney disease; is a inherited metabolic disorder; is a amyloidoma; is a amyloidosis
